pyridoxal phosphate binding
Xenopus laevis, Gene Ontology annotations

Binding to pyridoxal 5' phosphate, 3-hydroxy-5-(hydroxymethyl)-2-methyl4-pyridine carboxaldehyde 5' phosphate, the biologically active form of vitamin B6.

Identifier: GO:0030170
Parent terms: is a anion binding; is a vitamin B6 binding
Aspect: molecular function
Evidence codes: IEA electronic annotation

Genes annotated directly: enables, IEA (56):
aadat.L, aadat.S, abat.L, abat.S, agxt2.L, alas1.L, alas1.S, alas2.L, alas2.S, csad.L, cth.L, ddc.L, etnppl.L, etnppl.S, gad1.2.L, gad1.2.S, gad1.L, gad1.S, gcat.L, gcat.S, got1.S, got2.L, got2.S, gpt.L, gpt.S,
gpt2.L, kyat1.L, kyat3.L, kyat3.S, kynu.L, mtarc1.L, mtarc1.S, nfs1.L, oat.L, oat.S, pdxdc1.L, plpbp.L, pygb.L, pygb.S, pygl.L, pygl.S, pygm.S, sds.L, sds.S, sgpl1.L, shmt1.L, shmt2.L, shmt2.S, sptlc1.L, sptlc2.L,
sptlc2.S, sptlc3.L, sptlc3.S, srr.L, tat.L, thnsl1.L
